E4F1
Homo sapiens, Harmonizome dataset Pathway Commons Protein-Protein Interactions

E4F transcription factor 1. The zinc finger protein encoded by this gene is one of several cellular transcription factors whose DNA-binding activities are regulated through the action of adenovirus E1A. A 50-kDa amino-terminal product is generated from the full-length protein through proteolytic cleavage. The protein is differentially regulated by E1A-induced phosphorylation. The full-length gene product represses transcription from the E4 promoter in the absence of E1A, while the 50-kDa form acts as a transcriptional activator in its presence. Alternative splicing results in multiple transcripts encoding different proteins. [provided by RefSeq, Jan 2014] (NCBI Entrez Gene Database, 1877)

Link: http://www.ncbi.nlm.nih.gov/gene/1877
Set type: interacting protein
Association: protein-protein associations from low-throughput or high-throughput protein-protein interaction data
Measurement: association by data aggregation

Genes (15):
- HDAC1 (histone deacetylase 1)
- EHMT2 (euchromatic histone lysine methyltransferase 2)
- RASSF1 (Ras association domain family member 1)
- ANP32A (acidic nuclear phosphoprotein 32 family member A)
- SMAD9 (SMAD family member 9)
- LNX2 (ligand of numb-protein X 2)
- ATR (ATR checkpoint kinase)
- TP53 (tumor protein p53)
- CDKN2A (cyclin dependent kinase inhibitor 2A)
- SUMO1 (small ubiquitin like modifier 1)
- PRKDC (protein kinase, DNA-activated, catalytic subunit)
- LNX1 (ligand of numb-protein X 1)
- UPF2 (UPF2 regulator of nonsense mediated mRNA decay)
- RB1 (RB transcriptional corepressor 1)
- ATM (ATM serine/threonine kinase)
